Organism: Homo sapiens
Source: Harmonizome dataset PFOCR Pathway Figure Associations 2023
Set type: pathway

Genes (16):
- SMAD7 (SMAD family member 7)
- TGFBR2 (transforming growth factor beta receptor 2)
- TGFB2 (transforming growth factor beta 2)
- SMAD4 (SMAD family member 4)
- SMAD3 (SMAD family member 3)
- SMAD5 (SMAD family member 5)
- LTBP2 (latent transforming growth factor beta binding protein 2)
- TGFB1 (transforming growth factor beta 1)
- TGFB3 (transforming growth factor beta 3)
- SMAD6 (SMAD family member 6)
- TGFBR1 (transforming growth factor beta receptor 1)
- LTBP3 (latent transforming growth factor beta binding protein 3)
- SMAD1 (SMAD family member 1)
- SMAD2 (SMAD family member 2)
- LTBP4 (latent transforming growth factor beta binding protein 4)
- LTBP1 (latent transforming growth factor beta binding protein 1)

Set: PMC3112459__F1
TGFB signalling pathway and breast cancer susceptibility (Pathway Figure Optical Character Recognition, )
Study: PMC3112459
Link: https://pfocr.wikipathways.org/figures/PMC3112459__F1.html
